Organism: Homo sapiens
Source: miEAA, miRPathDB GO Biological process mature

microRNAs (3):
hsa-miR-5591-3p hsa-miR-199a-3p hsa-miR-212-3p

microRNA set: neurological system process involved in regulation of systemic arterial blood pressure
